# 16717027-Figure3

Organism: Homo sapiens
Source: Harmonizome dataset GeneSigDB Published Gene Signatures
Set type: PubMedID
Association: gene-PubMedID associations by PubMedID of publication reporting gene signature
Measurement: association by data aggregation

Genes (31):
- ARNT2 (aryl hydrocarbon receptor nuclear translocator 2)
- AURKB (aurora kinase B)
- BRCA1 (BRCA1 DNA repair associated)
- CCNB1 (cyclin B1)
- CCNE1 (cyclin E1)
- CD163L1 (CD163 molecule like 1)
- CDCA5 (cell division cycle associated 5)
- CDCA8 (cell division cycle associated 8)
- CENPE (centromere protein E)
- CENPF (centromere protein F)
- CKAP2L (cytoskeleton associated protein 2L)
- CX3CR1 (C-X3-C motif chemokine receptor 1)
- CXCR6 (C-X-C motif chemokine receptor 6)
- E2F8 (E2F transcription factor 8)
- FABP7 (fatty acid binding protein 7)
- GINS2 (GINS complex subunit 2)
- GP2 (glycoprotein 2)
- HLA-DQA1 (major histocompatibility complex, class II, DQ alpha 1)
- HMMR (hyaluronan mediated motility receptor)
- KCNJ10 (potassium inwardly rectifying channel subfamily J member 10)
- KIF11 (kinesin family member 11)
- KIF20B (kinesin family member 20B)
- KIF22 (kinesin family member 22)
- KIF2C (kinesin family member 2C)
- KNL1 (kinetochore scaffold 1)
- MIS18BP1 (MIS18 binding protein 1)
- NCAPG (non-SMC condensin I complex subunit G)
- NDC80 (NDC80 kinetochore complex component)
- TACC3 (transforming acidic coiled-coil containing protein 3)
- TREML2 (triggering receptor expressed on myeloid cells like 2)
- UBE2T (ubiquitin conjugating enzyme E2 T)

Study: PMID:16717027
Link: http://genesigdb.org/genesigdb/signaturedetail.jsp?signatureId=16717027-Figure3
